Organism: Homo sapiens
Source: Harmonizome dataset HMDB Metabolites of Enzymes
Set type: metabolite
Association: protein-metabolite associations by manual literature curation
Measurement: association by literature curation

Genes (50):
ACSM2B, ATP12A, ATP1A1, ATP1A2, ATP1A3, ATP1A4, ATP1B1, ATP1B2, ATP1B3, ATP1B4, ATP4A, ATP4B, BCKDHA, GABBR1, IMPDH1, IMPDH2, KCNA1, KCNA3, KCNA4, KCNC3, KCNC4, KCND2, KCND3, KCNE1, KCNE2,
KCNE3, KCNH1, KCNH2, KCNIP1, KCNIP2, KCNIP3, KCNJ1, KCNJ11, KCNJ2, KCNK1, KCNMA1, KCNMB3, KCNQ1, KCNQ2, KCNQ3, KCNQ4, KCNQ5, MAT1A, MAT2A, NDOR1, NR5A1, PDXK, PKLR, PKM, TTL

Gene set: Potassium
An alkali metal atom that has formula K. (Chemical Entities of Biological Interest Ontology, CHEBI_26216)
Link: http://www.hmdb.ca/metabolites/HMDB00586
